Organism: Mus musculus
Source: Mouse Genome Informatics, Mammalian Phenotype annotations of single-gene genotypes

Genes whose perturbation gives this phenotype (7):
- Zfp335 (zinc finger protein 335): Zfp335<blt>/Zfp335<blt> PMID:25343476
- Il27 (interleukin 27): Il27<tm1b(EUCOMM)Wtsi>/Il27<tm1b(EUCOMM)Wtsi>
- Nfkbia (nuclear factor of kappa light polypeptide gene enhancer in B cells inhibitor, alpha): Nfkbia<tm1.1Smiy>/Nfkbia<tm1.1Smiy> PMID:21333553
- Irf5 (interferon regulatory factor 5): Irf5<tm1e(EUCOMM)Wtsi>/Irf5<tm1e(EUCOMM)Wtsi>
- Ptprc (protein tyrosine phosphatase receptor type C): Ptprc<m2Btlr>/Ptprc<m2Btlr>
- Slc1a5 (solute carrier family 1 (neutral amino acid transporter), member 5): Slc1a5<tm1Tac>/Slc1a5<tm1Tac> PMID:24792914
- Traf3ip3 (TRAF3 interacting protein 3): Traf3ip3<tm1b(KOMP)Wtsi>/Traf3ip3<tm1b(KOMP)Wtsi> PMID:26195727

Further genes annotated to more specific terms (11):
Card11, Cd44, Ebf1, Ikbkb, Klhl6, Myd88, Nek8, Nfkb1, Prkdc, Rel, Tap2

Phenotype: decreased CD4-positive, alpha-beta memory T cell number
reduced number of CD4-positive, alpha-beta long-lived T cells with the phenotype CD45RO-positive and CD127-positive, or also described as being CD25-negative, CD44-high, and CD122- high
Identifier: MP:0010836
Synonyms: decreased CD4-positive, alpha-beta memory T lymphocyte number; decreased CD4-positive, alpha-beta memory T-cell number; decreased CD4-positive, alpha-beta memory T-lymphocyte number; reduced CD4-positive, alpha-beta memory T lymphocyte number; reduced CD4-positive, alpha-beta memory T-cell number; reduced CD4-positive, alpha-beta memory T-lymphocyte number
Parent terms: is a decreased memory T cell number; is a decreased CD4-positive, alpha-beta T cell number; is a abnormal CD4-positive, alpha-beta memory T cell number
Child terms with annotated genes: decreased central memory CD4-positive, alpha-beta T cell number (6); decreased effector memory CD4-positive, alpha-beta T cell number (10)
